Organism: Homo sapiens
Source: Enrichr library Reactome 2022
Set type: genes taking part in a curated pathway
Resource: https://reactome.org/download-data

Genes (59):
- CBFB (core-binding factor subunit beta)
- CDK2 (cyclin dependent kinase 2)
- CDK4 (cyclin dependent kinase 4)
- CDKN1A (cyclin dependent kinase inhibitor 1A)
- CEBPA (CCAAT enhancer binding protein alpha)
- CEBPB (CCAAT enhancer binding protein beta)
- CEBPE (CCAAT enhancer binding protein epsilon)
- CREB1 (cAMP responsive element binding protein 1)
- CSF3R (colony stimulating factor 3 receptor)
- DEK (DEK proto-oncogene)
- E2F1 (E2F transcription factor 1)
- EP300 (EP300 lysine acetyltransferase)
- FLI1 (Fli-1 proto-oncogene, ETS transcription factor)
- GATA2 (GATA binding protein 2)
- GFI1 (growth factor independent 1 transcriptional repressor)
- H2AB1 (H2A.B variant histone 1)
- H2AC14 (H2A clustered histone 14)
- H2AC19 (H2A clustered histone 19)
- H2AC20 (H2A clustered histone 20)
- H2AC4 (H2A clustered histone 4)
- H2AC6 (H2A clustered histone 6)
- H2AC7 (H2A clustered histone 7)
- H2AJ (H2A.J histone)
- H2AX (H2A.X variant histone)
- H2AZ1 (H2A.Z variant histone 1)
- H2AZ2 (H2A.Z variant histone 2)
- H2BC1 (H2B clustered histone 1)
- H2BC11 (H2B clustered histone 11)
- H2BC12 (H2B clustered histone 12)
- H2BC12L (H2B clustered histone 12 like)
- H2BC13 (H2B clustered histone 13)
- H2BC14 (H2B clustered histone 14)
- H2BC15 (H2B clustered histone 15)
- H2BC17 (H2B clustered histone 17)
- H2BC21 (H2B clustered histone 21)
- H2BC26 (H2B clustered histone 26)
- H2BC3 (H2B clustered histone 3)
- H2BC4 (H2B clustered histone 4)
- H2BC5 (H2B clustered histone 5)
- H2BC9 (H2B clustered histone 9)
- H3-3B (H3.3 histone B)
- H3C13 (H3 clustered histone 13)
- H3C7 (H3 clustered histone 7)
- H4C15 (H4 clustered histone 15)
- IL6R (interleukin 6 receptor)
- KLF5 (KLF transcription factor 5)
- KMT2A (lysine methyltransferase 2A)
- LEF1 (lymphoid enhancer binding factor 1)
- MYB (MYB proto-oncogene, transcription factor)
- MYC (MYC proto-oncogene, bHLH transcription factor)
- PML (PML nuclear body scaffold)
- RARA (retinoic acid receptor alpha)
- RUNX1 (RUNX family transcription factor 1)
- RXRA (retinoid X receptor alpha)
- SPI1 (Spi-1 proto-oncogene)
- STAT3 (signal transducer and activator of transcription 3)
- TAL1 (TAL bHLH transcription factor 1, erythroid differentiation factor)
- TFDP1 (transcription factor Dp-1)
- TFDP2 (transcription factor Dp-2)

Gene list: Transcriptional Regulation Of Granulopoiesis R-HSA-9616222
